Organism: Caenorhabditis elegans
Source: Alliance of Genome Resources disease annotations
Evidence codes: IEA electronic annotation

Associated genes (1):
- pde-4 (Phosphodiesterase;putative 3',5'-cyclic-AMP phosphodiesterase pde-4): marker via orthology, IEA based on Pde4a (Rno)

Disease: brucellosis
A primary bacterial infectious disease that is caused by the bacteria of the genus Brucella, when humans come in contact with contaminated animals or animal products or ingestion of infected food products. The disease has symptom fever, has symptom sweat, has symptom headache, has symptom back pain, has symptom physical weakness, has symptom joint pain and has symptom fatigue.
Identifier: DOID:11077
Synonyms: brucelloses; Cyprus fever; Cyprus fevers; Malta fever; Maltese fever; pulmonary brucelloses
Parent terms: is a primary bacterial infectious disease; is a Gram-Negative Bacterial Infections
